supraoptic tract
Danio rerio, ZFIN single-gene phenotypes, by affected structure or process

CNS tract/commissure which extends between the telencephalon and diencephalon and lies along the dorsal edge of the optic stalk.

Identifier: ZFA:0001657
Synonyms: SOT
Parent terms: is a white matter; part of brain
Aspect: zebrafish anatomy

Genes whose perturbation gives this phenotype (6):
- cep41 (centrosomal protein 41): (has fewer parts of type supraoptic tract axon) AB + MO1-cep41 ZDB-PUB-190122-11
- emx3 (empty spiracles homeobox 3): (decreased thickness) WT + MO2-emx3 + MO3-emx3 + MO4-tp53 ZDB-PUB-090807-11; (fasciculation) WT + MO2-emx3 + MO3-emx3 + MO4-tp53 ZDB-PUB-090807-11
- ntn1b (netrin 1b): (axon extension process quality) b1204Tg + MO1-ntn1b ZDB-PUB-120909-8
- robo2 (roundabout, axon guidance receptor, homolog 2 (Drosophila)): (misrouted) b1204Tg + MO5-robo2 ZDB-PUB-120909-8; (misrouted) b1204Tg + MO6-robo2 ZDB-PUB-120909-8; (axon extension process quality) b1204Tg + MO5-robo2 ZDB-PUB-120909-8
- slit2 (slit homolog 2 (Drosophila)): (axon extension process quality) b1204Tg + MO1-slit2 ZDB-PUB-120909-8
- vwc2 (von Willebrand factor C domain containing 2): (central nervous system projection neuron axonogenesis decreased occurrence) WT + MO1-vwc2 ZDB-PUB-170428-4
